Organism: Caenorhabditis elegans
Source: Alliance of Genome Resources disease annotations
Evidence codes: IEA electronic annotation

Associated genes (1):
- sdpn-1 (SH3 domain-containing protein): implicated via orthology, IEA based on PACSIN3 (Hsa)

Disease: congenital myopathy 27
A congenital myopathy characterized by exercise intolerance and early fatigue that has material basis in homozygous or compound heterozygous mutation in the PACSIN3 gene on chromosome 11p11.
Identifier: DOID:0061258
Synonyms: CMYO27
Parent terms: is a autosomal recessive disease; is a congenital myopathy
